Organism: Homo sapiens
Source: Harmonizome dataset CTD Gene-Chemical Interactions
Set type: chemical
Association: gene-chemical associations by manual literature curation
Measurement: association by literature curation

Genes (16):
INS CALCA TRPV4 MAPK1 CASP3 IGF1 MPO TRPV1 MAPK3 GRM1 CASP12 APP VEGFA TRPA1 MMP1 TRPV3

Gene set: Ruthenium Red
A ruthenium coordination entity that has formula H42N14O2Ru3.6Cl. (Chemical Entities of Biological Interest Ontology, CHEBI_34956)
Link: http://ctdbase.org/detail.go?type=chem&acc=D012430
